# dTTP diphosphatase activity

Organism: Rattus norvegicus
Source: Gene Ontology annotations
Aspect: molecular function
Evidence codes: ISO sequence orthology

Catalysis of the reaction: dTTP + H2O = dTMP + H+ + diphosphate.

Genes annotated directly (1):
- Asmtl (acetylserotonin O-methyltransferase-like): enables, ISO

Identifier: GO:0036218
Synonyms: dTTP pyrophosphatase activity
Parent terms: is a nucleoside triphosphate diphosphatase activity
